# calcium ion binding involved in regulation of presynaptic cytosolic calcium levels

Organism: Homo sapiens
Source: SynGO expert annotations, shown on human orthologs

Genes annotated directly (2):
- CALB1 (calbindin 1): (Intact tissue, Genetic transformation, Electrophysiology) PMID 12691666
- CALB2 (calbindin 2): (Intact tissue, Genetic transformation, Two-photon microscopy, Whole-cell patch clamp, Optical physiology) PMID 23273895

Identifier: GO:0099534
Parent terms: under regulation of presynaptic cytosolic calcium levels
